Organism: Homo sapiens
Source: Rat Genome Database disease ontology annotations
Evidence codes: EXP inferred from experiment; IDA direct assay; ISO sequence orthology

Genes annotated directly (10):
- APC (APC regulator of Wnt signaling pathway): EXP from CTD PMID:14507667
- CTNNB1 (catenin beta 1): EXP from CTD PMID:10965019
- FOS (Fos proto-oncogene, AP-1 transcription factor subunit): ISO PMID:1576709 | treatment, ISO PMID:8449605
- GCG (glucagon): EXP from CTD PMID:22323126
- GSK3B (glycogen synthase kinase 3 beta): treatment, ISO PMID:23554136
- MAPK1 (mitogen-activated protein kinase 1): IDA PMID:23467982
- MAPK3 (mitogen-activated protein kinase 3): IDA PMID:23467982
- MYC (MYC proto-oncogene, bHLH transcription factor): treatment, ISO PMID:8449605
- PTCH1 (patched 1): IDA PMID:22945423
- TGFB2 (transforming growth factor beta 2): treatment, ISO PMID:17293967

Disease: Aberrant Crypt Foci
Clusters of colonic crypts that appear different from the surrounding mucosa when visualized after staining. They are of interest as putative precursors to colorectal adenomas and potential biomarkers for colorectal carcinoma.
Identifier: DOID:9005100
Parent terms: is a pre-malignant neoplasm
